Therapeutic Target Database, literature-reported target

Drugs by highest clinical status
Investigative: S-(-)CPP (blocker (channel blocker)); S-(-)CPB (blocker (channel blocker)); 9-anthroic acid (blocker (channel blocker))

Function: Voltage-gated chloride channel. Plays an important role in membrane repolarization in skeletal muscle cells after muscle contraction.
Class: Chloride channel
Synonyms: ClC-1; Chloride channel protein, skeletal muscle; CLC1
Gene: CLCN1
Target: Chloride channel protein 1 (ClC-1)
